microRNA set: positive regulation of non-membrane spanning protein tyrosine kinase activity (GO:1903997)
Species: Homo sapiens
Database: miEAA, GO Annotations indirect mature

microRNAs (11):
hsa-miR-125a-5p, hsa-miR-135a-5p, hsa-miR-186-5p, hsa-miR-203a-3p, hsa-miR-205-5p, hsa-miR-23b-3p, hsa-miR-31-5p, hsa-miR-33a-5p, hsa-miR-33b-5p, hsa-miR-34a-5p, hsa-miR-486-5p
